Compound: TPMPA
Species: Homo sapiens
Database: Probes & Drugs

Targets (7):
- BLM (BLM RecQ like helicase): biochemical pActivity 7.85
- CYP3A4 (cytochrome P450 family 3 subfamily A member 4): biochemical pActivity 4.4
- GABRR1 (gamma-aminobutyric acid type A receptor subunit rho1): antagonist; biochemical pActivity 5.65; cellular pActivity 5.65
- GABRR2 (gamma-aminobutyric acid type A receptor subunit rho2): antagonist; cellular pActivity 4.66
- GABRR3 (gamma-aminobutyric acid type A receptor subunit rho3): antagonist
- PMP22 (peripheral myelin protein 22): biochemical pActivity 4.07
- TSHR (thyroid stimulating hormone receptor): biochemical pActivity 5.2
